# abnormal heart weight

Organism: Mus musculus (genes given as human orthologs)
Source: Harmonizome dataset MPO Gene-Phenotype Associations
Set type: phenotype
Association: gene-phenotype associations from phenotyping studies of knockout mice
Measurement: association by various assays depending on phenotype

anomaly in the average weight of the heart compared to controls (Mammalian Phenotype Ontology, MP_0004857)

Genes (173):
LDB3, CACNB3, SGCG, SOD2, CD28, TLR2, TNF, PDLIM5, BMAL1, POR, COX7A1, LTA, MYO6, AGT, SLC9A1, HMOX1, IL6, SMTN, TNNI3, CDKN1B, LMNA, CSRP3, MYBPC3, HBEGF, HP1BP3,
MSTN, ARL4D, FGF16, GPI, ZMPSTE24, SPNS1, ZFPM1, CYP11B2, TBC1D2B, SPP1, CKM, DEDD, FKBP1B, LEP, IGF2, NCOR1, RYR2, DUSP6, PNPLA2, IGFBP2, TRIM55, XIRP2, HOPX, GRB14, SLC2A4,
LAMP2, NEDD4L, TERC, DRD5, ABL1, KCNQ1, LTBP4, IDUA, FBXO11, NDUFS6, ASNS, WHRN, NEK6, PABPC4, NDUFS3, AHR, CHST14, GALC, MAPK6, SLC6A6, ATP8A1, GHRHR, GLA, BLOC1S1, KLK3,
APOE, RRAD, POLG, PPARGC1A, KCNN4, KCNMB1, VDR, MTUS1, PTGS2, PLA2G4A, PKD1, GSTO2, SMARCA1, AGTR1, XYLB, ADAM17, TCF7, TBC1D4, CTNNA3, KLF3, NPPA, CRTC1, FABP3, BBX, MYLK3,
ITGB3, ACTN4, CASQ2, CNOT3, TP53, ACE, AGTR2, GUCY2C, KLF5, ANKRD26, PPP1R3C, CBX6, SLC25A4, RCAN1, DYRK1A, ADGRF5, SLC38A10, ACE2, SNORD50B, RAF1, BABAM2, GNAS, SNORD50A, PAPPA2, GIPC1,
MYL2, ATP2A2, NRG1, ESR1, TRIM63, FXYD1, EPO, TSC22D1, HSD11B2, ANK1, THBS4, TTN, ESR2, TIMP4, NPR1, HEY2, HPRT1, GHR, NOS1, TPM1, DNASE1L2, FKBP1A, LDHA, NOS3, AMER1,
IGF2R, PLN, FUS, ACSL4, TTC7A, TKT, GYS1, FSTL3, GATA5, EPAS1, SIRT7, GRIN2D, MECOM, MARVELD2, PLAGL1, HTR2B, VEGFB, PTPN11, PFKM, CACNA1C, SIRT2, SPEG, SFRP1

Link: http://www.informatics.jax.org/searches/Phat.cgi?id=MP:0004857
